Structure: primordial germ cell of base of allantois
Species: Mus musculus
Database: Alliance of Genome Resources curated wild-type expression
Identifier: EMAPA:36701
Parent terms: is a primordial germ cell; part of allantois
Aspect: anatomical structure

Genes expressed here (4):
- Dppa3 (developmental pluripotency-associated 3): (TS11, immunohistochemistry) PMID:28322735
- Hsp90aa1 (heat shock protein 90, alpha (cytosolic), class A member 1): (TS12, immunohistochemistry) PMID:12136260
- Kit (Kit proto-oncogene receptor tyrosine kinase): (TS11, RNA in situ) PMID:1713863
- Pou5f1 (POU domain, class 5, transcription factor 1): (TS13, RNA in situ) PMID:11702949; (TS13, immunohistochemistry) PMID:23463509
